regulation of neuronal synaptic plasticity
Danio rerio, FishEnrichr library Phenotype GeneRIF Predicted zscore

Set type: genes predicted for the term from their co-expression with genes already linked to it

Genes (119):
- eftud2 (elongation factor Tu GTP binding domain containing 2)
- smarcc1a (SWI/SNF related BAF chromatin remodeling complex subunit C1a)
- dkc1 (dyskerin pseudouridine synthase 1)
- gdf3 (growth differentiation factor 3)
- ncaph (non-SMC condensin I complex, subunit H)
- ddx39ab (DExD-box helicase 39Ab)
- rrm2 (ribonucleotide reductase M2 polypeptide)
- cnot8 (CCR4-NOT transcription complex, subunit 8)
- daw1 (dynein assembly factor with WD repeats 1)
- racgap1 (Rac GTPase activating protein 1)
- chd7 (chromodomain helicase DNA binding protein 7)
- tdgf1 (teratocarcinoma-derived growth factor 1)
- cdk2 (cyclin dependent kinase 2)
- mapk14a (mitogen-activated protein kinase 14a)
- slc43a1a (solute carrier family 43 member 1a)
- cep72 (centrosomal protein 72)
- cdc25b (cell division cycle 25B)
- desi2 (desumoylating isopeptidase 2)
- nucleolin (nucleolin multifunctional protein)
- ror2 (receptor tyrosine kinase-like orphan receptor 2)
- fbl (fibrillarin rRNA 2'-O-methyltransferase)
- bms1 (BMS1 ribosome biogenesis factor)
- drc4 (dynein regulatory complex subunit 4)
- smarca4a (SWI/SNF related BAF chromatin remodeling complex subunit ATPase 4a)
- kif11 (kinesin family member 11)
- etv4 (ETS variant transcription factor 4)
- nanog (nanog homeobox)
- alcamb (activated leukocyte cell adhesion molecule b)
- slc2a10 (solute carrier family 2 member 10)
- ctnna1 (catenin alpha 1)
- gsdf (gonadal somatic cell derived factor)
- mpeg1.1 (macrophage expressed 1, tandem duplicate 1)
- cfap53 (cilia and flagella associated protein 53)
- mkks (MKKS centrosomal shuttling protein)
- her5 (hairy-related 5)
- dvl2 (dishevelled segment polarity protein 2)
- fzd7b (frizzled class receptor 7b)
- prmt6 (protein arginine methyltransferase 6)
- rac1a (Rac family small GTPase 1a)
- snai1a (snail family zinc finger 1a)
- med24 (mediator complex subunit 24)
- unga (uracil DNA glycosylase a)
- porcnl (porcupine O-acyltransferase like)
- brd2a (bromodomain containing 2a)
- aurka (aurora kinase A)
- dmrt1 (doublesex and mab-3 related transcription factor 1)
- esco2 (establishment of sister chromatid cohesion N-acetyltransferase 2)
- sall4 (spalt-like transcription factor 4)
- ttk (ttk protein kinase)
- actl6a (actin like 6A)
- ruvbl2 (RuvB-like AAA ATPase 2)
- irag2 (inositol 1,4,5-triphosphate receptor associated 2)
- piwil1 (piwi-like RNA-mediated gene silencing 1)
- ccnd1 (cyclin D1)
- ctcf (CCCTC-binding factor (zinc finger protein))
- med27 (mediator complex subunit 27)
- snu13b (SNU13 homolog, small nuclear ribonucleoprotein b (U4/U6.U5))
- sass6 (SAS-6 centriolar assembly protein)
- rad21a (RAD21 cohesin complex component a)
- pnn (pinin, desmosome associated protein)
- rarab (retinoic acid receptor, alpha b)
- aspm (assembly factor for spindle microtubules)
- vox (ventral homeobox)
- gspt1l (G1 to S phase transition 1, like)
- dtl (denticleless E3 ubiquitin protein ligase adapter)
- sae1 (SUMO1 activating enzyme subunit 1)
- cdt1 (chromatin licensing and DNA replication factor 1)
- hmmr (hyaluronan mediated motility receptor)
- foxi1 (forkhead box i1)
- pwp2h (PWP2 small subunit processome component)
- chrd (chordin)
- nipblb (NIPBL cohesin loading factor b)
- nusap1 (nucleolar and spindle associated protein 1)
- hdac1 (histone deacetylase 1)
- ruvbl1 (RuvB-like AAA ATPase 1)
- mtrex (Mtr4 exosome RNA helicase)
- pou5f3 (POU domain, class 5, transcription factor 3)
- vgll4l (vestigial like 4 like)
- asb11 (ankyrin repeat and SOCS box containing 11)
- elavl1a (ELAV like RNA binding protein 1a)
- bmb (brambleberry)
- kif17 (kinesin family member 17)
- id1 (inhibitor of DNA binding 1, HLH protein)
- uhrf1 (ubiquitin-like with PHD and ring finger domains 1)
- mych (myelocytomatosis oncogene homolog)
- cdc6 (cell division cycle 6 homolog (S. cerevisiae))
- hcfc1a (host cell factor C1a)
- sec13 (SEC13 homolog, nuclear pore and COPII coat complex component)
- ca15b (carbonic anhydrase 15b)
- aurkb (aurora kinase B)
- smyd5 (SMYD family member 5)
- sox11b (SRY-box transcription factor 11b)
- wnt8a (wingless-type MMTV integration site family, member 8a)
- akap12b (A-kinase anchoring protein 12b)
- smad5 (SMAD family member 5)
- cyp11a1.1 (cytochrome P450 family 11 subfamily A member 1, tandem duplicate 1)
- sycp1 (synaptonemal complex protein 1)
- tbx16 (T-box transcription factor 16)
- stm (starmaker)
- ezh2 (enhancer of zeste 2 polycomb repressive complex 2 subunit)
- vangl2 (VANGL planar cell polarity protein 2)
- ddx27 (DEAD-box helicase 27)
- vrtn (vertebrae development associated)
- ofd1 (OFD1 centriole and centriolar satellite protein)
- prim1 (DNA primase subunit 1)
- apela (apelin receptor early endogenous ligand)
- sp1 (sp1 transcription factor)
- plk1 (polo-like kinase 1 (Drosophila))
- sox3 (SRY-box transcription factor 3)
- cdkl1 (cyclin dependent kinase like 1 (CDC2 related kinase))
- kri1 (KRI1 homolog)
- ift56 (intraflagellar transport 56)
- spns1 (SPNS lysolipid transporter 1, lysophospholipid)
- ctnnb2 (catenin, beta 2)
- rbmx (RNA binding motif protein X-linked)
- mdm2 (MDM2 proto-oncogene)
- ssrp1a (structure specific recognition protein 1a)
- cyp26a1 (cytochrome P450 family 26 subfamily A member 1)
- ncapd2 (non-SMC condensin I complex, subunit D2)
